hydroxymethylbilane synthase activity
Escherichia coli K-12, Gene Ontology annotations

Catalysis of the reaction: H2O + 4 porphobilinogen = hydroxymethylbilane + 4 NH4.

Identifier: GO:0004418
Parent terms: is a transferase activity, transferring alkyl or aryl (other than methyl) groups
Aspect: molecular function
Evidence codes: IBA biological aspect of ancestor; IDA direct assay; IEA electronic annotation; IMP mutant phenotype

Genes annotated directly (1):
- hemC (hydroxymethylbilane synthase): enables, IDA PMID:3052434; IMP PMID:379277; IEA; IBA
